Organism: Homo sapiens
Source: Enrichr library Virus-Host PPI P-HIPSTer 2020
Set type: human proteins that interact, or are predicted to interact, with a virus or viral protein
Resource: http://phipster.org/

Genes (31):
SFN, SRC, PSMC5, VCAM1, NPM1, VCP, YWHAQ, YWHAE, STAT3, GRB2, TAP2, CD8A, BRCA1, ATM, TRIB3, YWHAH, CSNK2A1, YWHAZ, TERF2, CDK2, SIRT1, ELAVL1, APP, TP53, TERF1,
TRIM28, YWHAG, SQSTM1, FN1, YWHAB, TK1

Gene list: Human papillomavirus 197 E1 (gene: E1)
